Organism: Homo sapiens
Source: Harmonizome dataset Reactome Pathways 2014
Set type: pathway

Genes (98):
- CLCN2 (chloride voltage-gated channel 2)
- TRPC1 (transient receptor potential cation channel subfamily C member 1)
- TRPM1 (transient receptor potential cation channel subfamily M member 1)
- WNK3 (WNK lysine deficient protein kinase 3)
- SCNN1G (sodium channel epithelial 1 subunit gamma)
- SCNN1D (sodium channel epithelial 1 subunit delta)
- CLCA3P (chloride channel accessory 3, pseudogene)
- SGK2 (serum/glucocorticoid regulated kinase 2)
- CLCN6 (Cl-/H+ antiporter 6)
- RPS27A (ribosomal protein S27a)
- UBA52 (ubiquitin A-52 residue ribosomal protein fusion product 1)
- MCOLN3 (mucolipin TRP cation channel 3)
- CLCN3 (Cl-/H+ antiporter 3)
- BEST1 (bestrophin 1)
- CLCA2 (chloride channel accessory 2)
- ASIC3 (acid sensing ion channel subunit 3)
- TRPC3 (transient receptor potential cation channel subfamily C member 3)
- TRPA1 (transient receptor potential cation channel subfamily A member 1)
- BSND (barttin CLCNK type accessory subunit beta)
- ANO4 (anoctamin 4)
- SLC9B2 (solute carrier family 9 member B2)
- WWP1 (WW domain containing E3 ubiquitin protein ligase 1)
- RYR1 (ryanodine receptor 1)
- TRPC6 (transient receptor potential cation channel subfamily C member 6)
- TSC22D3 (TSC22 domain family member 3)
- CLCNKA (chloride voltage-gated channel Ka)
- RYR3 (ryanodine receptor 3)
- TRPC7 (transient receptor potential cation channel subfamily C member 7)
- RAF1 (Raf-1 proto-oncogene, serine/threonine kinase)
- ANO3 (anoctamin 3)
- SRI (sorcin)
- SLC17A3 (solute carrier family 17 member 3)
- UBC (ubiquitin C)
- TRPC4 (transient receptor potential cation channel subfamily C member 4)
- ASIC2 (acid sensing ion channel subunit 2)
- TPCN1 (two pore segment channel 1)
- BEST4 (bestrophin 4)
- ANO6 (anoctamin 6)
- NALCN (sodium leak channel, non-selective)
- RYR2 (ryanodine receptor 2)
- ANO5 (anoctamin 5)
- TRPM5 (transient receptor potential cation channel subfamily M member 5)
- UNC79 (unc-79 subunit of NALCN channel complex)
- CLCN5 (Cl-/H+ antiporter 5)
- TRPV3 (transient receptor potential cation channel subfamily V member 3)
- ASIC1 (acid sensing ion channel subunit 1)
- SGK3 (serum/glucocorticoid regulated kinase family member 3)
- BEST3 (bestrophin 3)
- ANO7 (anoctamin 7)
- ANO8 (anoctamin 8)
- WNK1 (WNK lysine deficient protein kinase 1)
- TTYH3 (tweety family member 3)
- WNK2 (WNK lysine deficient protein kinase 2)
- TRPM3 (transient receptor potential cation channel subfamily M member 3)
- TRPM8 (transient receptor potential cation channel subfamily M member 8)
- OSTM1 (osteoclastogenesis associated transmembrane protein 1)
- CLCN4 (Cl-/H+ antiporter 4)
- WNK4 (WNK lysine deficient protein kinase 4)
- ANO1 (anoctamin 1)
- CLCA4 (chloride channel accessory 4)
- TRPV5 (transient receptor potential cation channel subfamily V member 5)
- CLCN1 (chloride voltage-gated channel 1)
- TRPM6 (transient receptor potential cation channel subfamily M member 6)
- ANO2 (anoctamin 2)
- UBB (ubiquitin B)
- TRPM4 (transient receptor potential cation channel subfamily M member 4)
- TPCN2 (two pore segment channel 2)
- MCOLN2 (mucolipin TRP cation channel 2)
- TRPC5 (transient receptor potential cation channel subfamily C member 5)
- ASIC4 (acid sensing ion channel subunit family member 4)
- ANO9 (anoctamin 9)
- TTYH2 (tweety family member 2)
- TRPC4AP (transient receptor potential cation channel subfamily C member 4 associated protein)
- TRDN (triadin)
- MCOLN1 (mucolipin TRP cation channel 1)
- SLC9B1 (solute carrier family 9 member B1)
- TRPM2 (transient receptor potential cation channel subfamily M member 2)
- SCNN1B (sodium channel epithelial 1 subunit beta)
- SGK1 (serum/glucocorticoid regulated kinase 1)
- SLC9C2 (solute carrier family 9 member C2 (putative))
- CLCA1 (chloride channel accessory 1)
- TRPV1 (transient receptor potential cation channel subfamily V member 1)
- TTYH1 (tweety family member 1)
- ANO10 (anoctamin 10)
- SCNN1A (sodium channel epithelial 1 subunit alpha)
- FKBP1B (FKBP prolyl isomerase 1B)
- CLCN7 (Cl-/H+ antiporter 7)
- TRPV2 (transient receptor potential cation channel subfamily V member 2)
- SLC9C1 (solute carrier family 9 member C1)
- NEDD4L (NEDD4 like E3 ubiquitin protein ligase)
- TRPV6 (transient receptor potential cation channel subfamily V member 6)
- TRPV4 (transient receptor potential cation channel subfamily V member 4)
- CLCNKB (chloride voltage-gated channel Kb)
- UNC80 (unc-80 subunit of NALCN channel complex)
- ASIC5 (acid sensing ion channel subunit family member 5)
- CLIC2 (CLIC family member 2)
- TRPM7 (transient receptor potential cation channel subfamily M member 7)
- BEST2 (bestrophin 2)

Gene set: Stimuli-sensing channels
Link: http://www.reactome.org/PathwayBrowser/#/R-HSA-2672351
